Organism: Homo sapiens
Source: Enrichr library Virus-Host PPI P-HIPSTer 2020
Set type: human proteins that interact, or are predicted to interact, with a virus or viral protein
Resource: http://phipster.org/

Genes (16):
- ATM (ATM serine/threonine kinase)
- BAG3 (BAG cochaperone 3)
- BRCA1 (BRCA1 DNA repair associated)
- CDK2 (cyclin dependent kinase 2)
- CSNK2A1 (casein kinase 2 alpha 1)
- CTNNB1 (catenin beta 1)
- DDB1 (damage specific DNA binding protein 1)
- EGFR (epidermal growth factor receptor)
- FN1 (fibronectin 1)
- GRB2 (growth factor receptor bound protein 2)
- GSK3B (glycogen synthase kinase 3 beta)
- ITGA4 (integrin subunit alpha 4)
- SRC (SRC proto-oncogene, non-receptor tyrosine kinase)
- STAT1 (signal transducer and activator of transcription 1)
- STAT3 (signal transducer and activator of transcription 3)
- TARS1 (threonyl-tRNA synthetase 1)

Gene list: Menangle virus V protein (gene: V/P)
